# CD4-positive, CD25-positive, alpha-beta regulatory T cell lineage commitment

Organism: Homo sapiens
Source: Gene Ontology annotations
Aspect: biological process
Evidence codes: IEA electronic annotation; ISS sequence or structural similarity; TAS traceable author statement

The process in which a CD4-positive, alpha-beta T cell becomes committed to becoming a CD4-positive, CD25-positive, alpha-beta regulatory T cell.

Genes annotated directly (2):
- FOXP3 (forkhead box P3): involved in, TAS PMID:18368049
- TOX (thymocyte selection associated high mobility group box): involved in, ISS; IEA

Identifier: GO:0002362
Synonyms: CD4-positive, CD25-positive, alpha-beta regulatory T lymphocyte lineage commitment; CD4-positive, CD25-positive, alpha-beta regulatory T-cell lineage commitment; CD4-positive, CD25-positive, alpha-beta regulatory T-lymphocyte lineage commitment
Parent terms: is a CD4-positive, alpha-beta T cell lineage commitment; part of CD4-positive, CD25-positive, alpha-beta regulatory T cell differentiation
